# saturated monocarboxylic acid metabolic process

Organism: Mus musculus
Source: Gene Ontology annotations
Aspect: biological process
Evidence codes: IDA direct assay; IEA electronic annotation; ISO sequence orthology

The chemical reactions and pathways involving saturated monocarboxylic acids, any organic acid containing one carboxyl (COOH) group or anion (COO-) and fully saturated C-C bonds.

Genes annotated directly (3):
- Acot4 (acyl-CoA thioesterase 4): involved in, IEA; ISO
- Acot5 (acyl-CoA thioesterase 5): involved in, IDA PMID:16940157
- Acot3 (acyl-CoA thioesterase 3): involved in, IDA PMID:16940157

Identifier: GO:0032788
Synonyms: saturated monocarboxylate metabolic process; saturated monocarboxylic acid metabolism
Parent terms: is a carboxylic acid metabolic process
